Organism: Homo sapiens
Source: miEAA, NPInter mature

microRNAs (7):
- hsa-miR-612
- hsa-miR-766-3p
- hsa-miR-338-3p
- hsa-miR-1285-3p
- hsa-miR-4297
- hsa-miR-3065-3p
- hsa-miR-1184

microRNA set: ARMC9
